Organism: Drosophila melanogaster
Source: Gene Ontology annotations
Aspect: molecular function
Evidence codes: IBA biological aspect of ancestor; IDA direct assay; IEA electronic annotation

Genes annotated directly (2):
- Got2 (Glutamate oxaloacetate transaminase 2): enables, IDA PMID:3106567; IDA PMID:823072; IEA; IBA
- Got1 (Glutamate oxaloacetate transaminase 1): enables, IDA PMID:3106567; IDA PMID:823072; IEA; IBA

GO term: L-aspartate:2-oxoglutarate transaminase activity
Catalysis of the reaction: L-aspartate + 2-oxoglutarate = oxaloacetate + L-glutamate.
Identifier: GO:0004069
Synonyms: L-aspartate:2-oxoglutarate aminotransferase activity
Parent terms: is a amino acid transaminase activity
